GO term: negative regulation of lysosome organization
Species: Macaca mulatta
Database: Gene Ontology annotations
Description: Any process that stops, prevents or reduces the frequency, rate or extent of lysosome organization.
Identifier: GO:1905672
Synonyms: down regulation of lysosome organisation; down regulation of lysosome organization; down-regulation of lysosome organisation; down-regulation of lysosome organization; downregulation of lysosome organisation; downregulation of lysosome organization
Parent terms: is a negative regulation of organelle organization; is a regulation of lysosome organization
Regulates: negatively regulates lysosome organization
Aspect: biological process
Evidence codes: IEA electronic annotation

Genes annotated directly (2):
- MTOR (mechanistic target of rapamycin kinase): involved in, IEA
- FLCN (folliculin): involved in, IEA
